Organism: Homo sapiens
Source: miEAA, GO Annotations indirect mature

microRNAs (52):
- hsa-miR-30b-3p
- hsa-miR-6128
- hsa-miR-6883-5p
- hsa-miR-455-3p
- hsa-miR-508-5p
- hsa-miR-3612
- hsa-miR-6720-5p
- hsa-miR-6888-3p
- hsa-miR-4487
- hsa-miR-650
- hsa-miR-6799-5p
- hsa-miR-6849-3p
- hsa-miR-1910-3p
- hsa-miR-196a-3p
- hsa-miR-5189-5p
- hsa-miR-6780a-5p
- hsa-miR-3689c
- hsa-miR-4728-5p
- hsa-miR-6511a-5p
- hsa-miR-6506-3p
- hsa-miR-1827
- hsa-miR-3689a-3p
- hsa-miR-7106-5p
- hsa-miR-149-3p
- hsa-miR-6785-5p
- hsa-miR-1273h-5p
- hsa-miR-6086
- hsa-miR-6512-3p
- hsa-miR-1285-3p
- hsa-miR-377-5p
- hsa-miR-7851-3p
- hsa-miR-6516-5p
- hsa-miR-3120-5p
- hsa-miR-612
- hsa-miR-3664-5p
- hsa-miR-155-5p
- hsa-miR-2467-3p
- hsa-miR-766-3p
- hsa-miR-661
- hsa-miR-3160-3p
- hsa-miR-3192-5p
- hsa-miR-490-3p
- hsa-miR-3187-5p
- hsa-miR-346
- hsa-miR-6860
- hsa-miR-558
- hsa-miR-3689b-3p
- hsa-let-7e-5p
- hsa-miR-6499-3p
- hsa-miR-6779-5p
- hsa-miR-939-3p
- hsa-miR-4257

microRNA set: negative regulation of establishment of RNA localization to telomere (GO:1904911)
